# A704

Organism: Homo sapiens
Source: Harmonizome dataset GDSC Cell Line Gene Expression Profiles
Set type: cell line
Association: gene-cell line associations by differential expression of gene across cell lines
Measurement: gene expression by microarray

Human kidney adenocarcinoma cell line, established from a 78 years old male. (BRENDA Tissue and Enzyme Source Ontology, BTO_0004583)

High expression (300):
PAX2 TRIM15 SLC17A3 TLR3 CDH16 ACADL PHKA2 POGLUT2 SLCO4C1 BTG1 WDFY3 DYNC2I1 ITM2B IQCK HAVCR1 SLC22A5 PTPRM ADAM18 NR1H4 MNS1 CLK4 UGT2A3 SLC17A2 GLS YBX3
CEP290 FAM13A CYB5A TPK1 BHMT2 PBLD MON2 SLC17A1 ATP13A3 TRIM10 GMCL1 KLF6 CNDP2 CRYZ SLC37A4 LEPROT ECI1 EGLN3 GLYR1 PKD2 ANGPTL4 NEB DYNC2LI1 RSPH14 BTN3A1
DPYS FZD1 HIPK2 COXFA4L2 TSPAN12 SLC2A2 TRAM1 HOXA4 IFT70A DERA GUCY1A1 SLC3A1 SLC28A1 LOC441204 WASHC4 GALNT11 SMAD7 AFF1 PLEKHA2 SEMA6A TMBIM4 VEGFA BCKDK ANXA4 BICC1
PITRM1 CDK20 PLEKHA5 NR3C1 ASPA EPB41L4A BLVRA PDZK1IP1 IQCE WWC2 OSGIN2 OSBPL8 GAL3ST1 EHHADH C1QL1 GNS LMBRD1 PRODH2 UPB1 SORBS1 CREB5 DMXL1 LEPROTL1 MAK NIT2
ACE2 DNM2 ENPEP NAT8 TMCC1 DYRK2 HABP2 MYO9A PCDHGB5 DMTN BBS10 SCN9A TMEM140 CTSO SPAG4 ZC3H7A PGRMC2 SLITRK5 FLT1 MTCL1 NLGN1 RIT1 SLC6A3 WARS2 CA2
PFKP VCAM1 AMACR FBXO17 SLC38A1 APOM ATF3 ADAM9 RUFY2 P3H2 KCNJ16 BBS1 RDH5 PISD CRIM1 HHLA2 SERTAD2 LGALS2 HMGN3 SMAD3 SIRT3 SFRP4 NDRG1 PNRC1 SMPDL3A
RAB40B PDZD2 RGS14 PDZK1 FRYL KIAA0319 ECHDC2 CSAD DHX32 SERPINB1 HNF1B CLN8 NOL3 GOLGA2P5 BMP2 ARHGAP24 APOH RHOBTB1 UQCRC2 DECR2 SARAF SERPINF2 GALNT14 KDM3A PFDN5
ID4 CFI PPM1H JAG1 ATP11A IFT38 ZNF395 TGFA TGOLN2 MIPEP CDR2 KBTBD11 AFP DGCR5 VCAN MICAL3 EMX2 ARL1 RAB11FIP1 RNF5 SGK2 FNDC3B HILPDA SULT1A1 TNFAIP6
HIBADH ERAP1 DOCK4 DDX41 EPHA7 GATA6 MRPS6 SNX10 ABO REEP5 CA12 GGT1 FBXL5 PPFIA4 ZDHHC17 CREBL2 FOSB FABP6 BIRC3 CCNG2 TSPAN31 CISD1 HSPA1L GCC2 GPRC5B
BTN2A1 BARX2 SBSPON GUCY1B1 RBKS COG7 SLC4A4 GGTLC1 SPP1 SDHA SLC39A14 SLC2A9 PLEKHA1 P2RX4 METTL9 PCSK5 UGT1A6 UGT2B28 NDUFA5 RNF14 PROS1 ABCB1 COBLL1 KNG1 PIGP
PGRMC1 EEF1AKMT3 HINT1 FAT4 ALDH1A1 SHLD2 NCOA4 ADGRG6 MALT1 PRR13 NDUFAB1 FZD4 SCARB1 WEE1 CALCRL SIM1 RAB36 DLC1 C5AR1 CA9 TDP2 PFKFB3 MCCC1 SLC24A1 ABCC6
CCL2 TOMM70 BBS4 ANXA13 FOSL2 TULP3 SDHAP1 USH1C FXYD2 PPP1R9A HSPB8 POMGNT1 SERPINA6 ZNF83 MCFD2 GSTT1 NHERF4 LRRC19 BBOX1 IFT88 C1RL ORAI3 LOX KCNA10 DNALI1

Low expression (326):
NUP93, ABHD14A, TBPL1, SUV39H2, SEC13, ASB6, RCC1, RIOX2, RPIA, BAG2, PSMA6, FBXW7, RAB11FIP3, CD86, PRPF19, ERH, SART1, FRAT2, PBRM1, CTPS1, CCR9, AREL1, BRPF1, TAF5L, AGTPBP1,
DDX24, SIVA1, MPHOSPH6, ZNF593, RRP9, CRHR2, KDM1A, CALM1, AKR7A3, TCF7, NAAA, PSMG1, NUDC, DUOX1, DOHH, TPM4, STIP1, AADAC, MED27, CSRP1, RPP40, EIF2S1, ANP32B, TNC, CLTA,
NUP43, VPS45, MTHFD2, ELK4, PRSS3P2, HDAC2, CHRNA6, VRK1, RECQL4, TAB2, SNRNP40, MARK3, CAMTA2, ARPC5L, NOSIP, UBP1, PPP1R10, RAB14, STAB1, PCDHGC3, FBXL6, PCK2, GABRB2, C7, HDAC1,
FANCE, PTP4A2, SLC17A6, EPX, BDH1, CCDC121, PAPOLA, TNPO1, RANBP2, MUTYH, OXCT1, AHSA1, GALNT12, CDS2, SOX3, HHEX, NANS, MRC2, ZDHHC14, LDLR, CPSF6, DNAJC8, GLRX5, GPATCH3, DRAP1,
ITGA2B, ZIC4, SNRPG, CBFA2T3, SUPT16H, RNASEH1, VAV2, HMGN2, KIAA0586, ELOA, GMPS, SRP54, CELSR3, SNRPB, CLSPN, CDK5RAP1, DYNC1LI1, ZNF695, RUBCN, EIF4A3, PABPN1, DPH2, HAUS7, TUBB4B, PRKCH,
MBP, ZDHHC18, HIGD1A, RNF126P1, SPO11, PLTP, CIZ1, SNW1, SLC25A38, CEP41, NUDT21, IGFBP4, PSMA7, SRPX2, INSM1, ZNF331, TRPC4AP, SS18L2, TRA2B, RFK, ACTR5, LAPTM5, RABIF, PRAMEF5, RGN,
PRELP, ARHGEF3, FAIM, ELMO2, IER5, TMPRSS6, RNF8, KCNJ15, SNPH, ADCY3, PPP2R5C, SERPINB4, CHAC1, RNF25, CKLF, DENND2A, TRIM2, CD82, SMC2, INHA, SEMA7A, USP39, EIF4G3, VPS35, DDX19A,
ZNF638, ZNF614, KIF2A, ROPN1B, GFOD1, SH3BP1, TH, PARP2, FXN, GNAS, BRIP1, BRD3, RAB5C, KCNK7, ZNF154, CEBPG, PATZ1, RAD54L2, PDE6H, SETD2, CCND1, ADAMTS7, SHQ1, CD53, NAPG,
EEF1A2, AOC2, SNAI2, PCDH17, BAHD1, PCMT1, BIRC7, CHRNA9, MICALL1, NGDN, PCBP3, WWP2, TAS2R7, TBP, BRCC3, SRSF3, SORT1, LSS, SPOCK2, ART1, POLB, GAN, CLASP2, CCT5, METTL3,
TERF2, PLD2, TRIM32, TCP1, OGFOD1, HEATR3, N4BP1, RANBP6, RAD23B, MIER2, SMARCC1, AP2B1, S100A6, DYNC1H1, CHMP4A, ENTPD1, EIF5B, AARS1, SURF2, NIP7, GPR173, PITX1, JARID2, H2AZ1, RPS6KA2,
JPT1, GABBR2, MARCO, EPS8L1, BAG5, CDH4, TEX10, TAF15, CDKN3, P2RX6, ZFTRAF1, GYG1, CD7, FYN, PUS1, NAA30, SNRPD1, SLC20A1, EIF2B4, LRP8, CIDEA, SYNGR4, LPIN1, CDCA4, FBN1,
AMN, TFB1M, NOL6, SEC61B, AVIL, UBE2NL, NPM3, QTMAN, PSMD13, CCNE2, RAC3, GPN2, NUDT4, CLP1, NAA10, SDF2L1, ATP6V0D1, USP6, TFF1, ADRM1, CCT7, RAE1, DRG2, MXRA5, LILRA6,
SSTR4, HIVEP3, PITPNC1, ACAT2, MYO7A, XPNPEP2, PPP6C, CCDC28B, OXSM, ASF1A, RNASEH2A, EIF3I, HSPH1, TMEM176B, PRG2, FCER1G, DENND1A, PODXL2, SNAP29, FBXO4, CSTF1, BRMS1, AGRP, GINS3, TOP1,
HMGA1
